# RAPGEF5

Organism: Homo sapiens
Source: Enrichr library Enrichr Submissions TF-Gene Coocurrence
Set type: genes that most often occur with a transcription factor in gene lists submitted by users
Resource: http://amp.pharm.mssm.edu/Enrichr

Genes (299):
LMO7, INPP4B, LPP, TNS1, PCDH7, MEF2C, SPP1, FMO4, EPHA4, ID3, ABLIM1, HIVEP2, NT5E, IQGAP2, TIAM1, DDR2, RGS16, MRTFA, DUSP1, TSPAN7, PRKCSH, MGLL, GADD45B, SYNE2, DPYSL2,
CADPS2, RORA, SORL1, CCND1, LPL, JUN, PDZD2, TIMP3, ABCG1, CTDSP2, SOX4, ETV1, ITPR1, PCDH9, DUSP6, PRICKLE1, CELSR1, LIMCH1, KIT, PLXNA2, ARID5B, PMEPA1, MAGI1, HECA, AKAP12,
KCNMA1, PIK3R1, APBB2, TNFRSF21, MYLK, CHN2, NFIB, PLK2, SMIM29, FZD9, PDPK1, COL4A2, CPM, PDK4, PDE4D, HHAT, LDB2, CHD6, NAV2, SERPINE2, KITLG, SLC40A1, HECW2, SORBS1, FRMD4A,
PBX1, MYC, PRNP, COL4A1, HOOK1, DHRS3, ID1, DPYSL3, TMCC3, IGFBP3, NDRG1, ITGA6, FANCA, DLC1, ITM2C, FLT1, PTGS2, NFIA, IRS2, ANK3, AHNAK, TNS3, PIGU, JAG1, DST,
ETS1, HDAC9, DUSP4, HPGD, TGFBR3, BCL11A, GUCY1A1, PALLD, NRCAM, DUSP5, PTPRM, ALCAM, SPARC, MCAM, KLF9, CCN2, ATF3, MLF2, ADGRL2, PLCB4, EPS8, PRG2, FBN1, TSPAN13, SELENOP,
TOX, ATP8A1, SERPINB8, CA2, NEDD9, PTP4A3, CDKN1A, ANK1, PAEP, TRIM2, FADS1, BTG2, CHEK2, EGR1, SIPA1L2, ELMO1, SOCS2, TRAF3, APP, CADM1, BHLHE40, CCN1, ARL4C, DDIT4, CDK6,
FLNB, ETV5, ETS2, FRY, ABCA1, NRP1, SPRY4, RETREG1, ITGB8, CYRIA, KCTD12, KIF5C, PSD3, IGFBP4, DOCK4, PMP22, ARHGAP26, FN1, PLEKHG1, HBEGF, MYO1B, PRKAR2B, NRIP1, RASGRP3, CD9,
THBS1, TXNIP, RGS2, AURKB, ITPR2, DCLK1, ENPP2, MTSS1, CAV1, VCAN, PDGFRA, CTSC, CDK14, PXDN, SLCO3A1, ADD3, ATP1B1, IER3, FAT1, CAVIN2, SYT1, HES1, SPRY1, FKBP5, NEDD4L,
EMP1, PCDHB16, SETBP1, SEMA5A, PKN1, CACNA1A, FOS, SGK1, SLC7A11, EFNB2, NRP2, FGFR2, PTPRD, PDE4B, CXCL10, IGFBP5, MTUS1, PRKCB, RHOB, ARHGEF3, SULF2, PRKCH, EDNRB, SEMA6A, ID2,
KIAA1217, NCALD, SYNE1, CRIM1, ST6GAL1, LPAR1, VAV3, SORBS2, S1PR1, ZBTB20, TRIB1, PLXND1, DAPK1, DOCK9, GJA1, HOOK2, TNIK, CDC42EP3, TM4SF1, SEMA6D, SASH1, GAS7, PDZRN3, PPM1H, TMTC1,
RNF144A, SORT1, ZBTB16, PHLDA1, KLF7, CXCR4, DOCK10, RASGRP1, NCOA3, TINAGL1, NTRK2, CEMIP2, ZEB2, CCND2, TCF4, AUTS2, TPD52, F2R, CLU, PARM1, CD44, EPAS1, HIP1, PTPRB, TRIB2,
ENC1, TGFBI, TGFBR2, EMP2, TNC, KLF6, KALRN, LAMC1, TGM2, KLF4, SLC1A3, CD74, ARAP2, PLPP3, ZFHX3, COBL, MMD, LRIG1, CHD7, PLCB1, LIFR, TMTC2, MAP1B, ADAMTS1
